Organism: Homo sapiens
Source: miEAA, miRBase Seed family mature

microRNAs (1):
- hsa-miR-4520-5p

microRNA set: CUGCGUG
